# primum atrial septal defect

Organism: Homo sapiens
Source: Harmonizome dataset HPO Gene-Disease Associations
Set type: phenotype
Association: gene-phenotype associations by mapping disease genes to disease phenotypes
Measurement: association by data aggregation

An ostium primum atrial septal defect is located in the most anterior and inferior aspect of the atrial septum. The ostium primum refers to an anterior and inferior opening (ostium) within the septum primum, which divides the rudimentary atrium during fetal development. The ostium primum is normally sealed by fusion of the superior and inferior endocardial cushions around 5 weeks' gestation. Ostium primum defects result from a failure of the fusion of the embryologic endocardial cushion and septum primum. (Human Phenotype Ontology, HP_0010445)

Genes (2):
GATA4 GJA1

Link: http://compbio.charite.de/hpoweb/showterm?id=HP:0010445
